Flufenamic acid-(benzoic ring-13C6)
Homo sapiens, DSigDB

Evidence: Therapeutic Target Database

Inhibitor (4):
AKR1C3 AR PTGS1 PTGS2
